# positive regulation of viral genome replication

Organism: Xenopus tropicalis
Source: Gene Ontology annotations
Aspect: biological process
Evidence codes: ISS sequence or structural similarity

Any process that activates or increases the frequency, rate or extent of viral genome replication.

Genes annotated directly (1):
- vapb (VAMP (vesicle-associated membrane protein)-associated protein B and C): acts upstream of or within, ISS

Identifier: GO:0045070
Synonyms: up regulation of viral genome replication; up-regulation of viral genome replication; upregulation of viral genome replication
Parent terms: is a regulation of viral genome replication; is a positive regulation of viral process
Regulates: positively regulates viral genome replication
